Organism: Homo sapiens
Source: Harmonizome dataset TISSUES Text-mining Tissue Protein Expression Evidence Scores
Set type: tissue
Association: protein-tissue associations from automated text-mining of biomedical literature
Measurement: association by text-mining

Genes (38):
ESCO2, AAMP, CLPB, PPP1R8, HSPD1, HTRA1, CHORDC1, SLC44A2, CCNDBP1, CDS2, POMP, SNAPIN, IDO1, DCTN2, CLPP, CWC15, CARD17P, UPRT, GRAP2, RBSN, TXNDC9, LYVE1, BTNL2, DCTN1, CD79A,
ALPI, ALLC, PHB2, OTC, MAPK1, PNP, PRF1, HPRT1, IFNG, SPARC, FTL, FTH1, MSH2

Gene set: reticulate body
The noninfectious intracellular form of Chlamydia, consisting of fibrillar nuclear material and more ribosomes that occur in elementary bodies, surrounded by a thin trilaminar wall. Reticulate bodies reproduce within vacuoles in the host cell; following the reproductive cycle, reticulate bodies condense into elementary bodies, which are released from the cell. (BRENDA Tissue and Enzyme Source Ontology, BTO_0001172)
